microRNA set: GO0003009 skeletal muscle contraction
Species: Mus musculus
Database: miEAA, miRWalk GO mature

microRNAs (2):
- mmu-let-7b-5p
- mmu-miR-26a-5p
